Organism: Homo sapiens
Source: Harmonizome
SNP-phenotype associations curated by ClinVar users from various sources

TUBA1A, TUBB2A, TUBB2B (Tubulinopathy)
FTL, GYS1 (Neuroferritinopathy; Neuroferritinopathy is a late-onset type of neurodegeneration with brain iron accumulation (NBIA; see this term) characterized by progressive chorea or dystonia and subtle cognitive deficits. (Orphanet Rare Disease Ontology, Orphanet_157846))
EPB41, SPTA1, SPTB (Elliptocytosis; hematologic disorder in which an abnormally large number of erythrocytes are elliptical rather than the typical biconcave, disc shape (Mammalian Phenotype Ontology, MP_0009547))
PIK3CA (Keratoacanthoma)
ATF6, CABP4, CNGA3, CNGB3, GNAT2, PDE6C (Achromatopsia; A color blindness that is characterized by a congenital color vision disorder, the inability to perceive color and to achieve satisfactory visual acuity at high light levels has_material_basis_in autosomal recessive inheritance. (Human Disease Ontology, DOID_13911))
BRCA1, KIT (Dysgerminoma; A germ cell cancer that derives_from cells that give rise to egg cells. (Human Disease Ontology, DOID_4441))
NR3C2 (Pseudohyperaldosteronism)
LDLR (Dyslipidemia)
GALE, GALM, GALT (Galactosemia; A carbohydrate metabolic disorder that involves a defect in galactose metabolism resulting in toxic levels of galactose 1-phosphate in various tissues. (Human Disease Ontology, DOID_9870))
ALPL, NHERF1 (Hypophosphatemia)
SDHA, SDHB, SDHD (Paraganglioma; Xref MGI. (Human Disease Ontology, DOID_0050773))
PDCD10 (Hemiparesis; Loss of strength in the arm, leg, and sometimes face on one side of the body. Hemiplegia refers to a complete loss of strength, whereas hemiparesis refers to an incomplete loss of strength. (Human Phenotype Ontology, HP_0001269))
NUDT15 (Thiopurines)
NF1 (Neurofibrmatosis)
CYP21A2 (Carcinoma; A type of malignant cancer that arises from epithelial cells tending to infiltrate the surrounding tissues and give rise to metastases. (Experimental Factor Ontology, EFO_0000313))
WNT10A (Arthralgia; Joint pain. (Human Phenotype Ontology, HP_0002829))
FAM111A, FLCN, GATA3, GCM2, PTRH2 (Hypoparathyroidism; A parathyroid gland disease characterized by decreased function of parathyroid glands with underproduction of parathyroid hormone (PTH), leading to abnormally low ionized calcium levels in the blood. (Human Disease Ontology, DOID_11199))
DARS2 (Dysmetria; A type of ataxia characterized by the inability to carry out movements with the correct range and motion across the plane of more than one joint related to incorrect estimation of the distances required for targeted movements. (Human Phenotype Ontology, HP_0001310))
SOX3 (Panhypopituitarism)
KCNA1 (Myokymia; Successive and rapid contractions of motor units associated with chronic nerve injury. The discharges arise from the peripheral aspects of regenerating nerves, and clinically impart a nearly continuous undulation of the body surface overlying the muscle. (Human Phenotype Ontology, HP_0002411))
SLC2A9 (Hypouricemia; An abnormally low level of uric acid in the blood. (Human Phenotype Ontology, HP_0003537))
COL2A1, SLC26A2, TRIP11 (Achondrogenesis; An osteochondrodysplasia that has_material_basis_in deficient endochondral ossification which results_in dwarfism, short-trunk, short-limbed, anascara, disaprportionately large cranium, and a narrow chest which leads to death in utero or during early neonatal period. (Human Disease Ontology, DOID_0080043))
CASR (Hypocalcemia; An abnormally decreased calcium concentration in the blood. (Human Phenotype Ontology, HP_0002901))
CELSR1 (Severe)
F9, KNG1, VKORC1 (Thrombus)
CASR (Hypocalciuria; An abnormally decreased calcium concentration in the urine (FMA:12274). (Human Phenotype Ontology, HP_0003127))
FGFR3, TSC1 (Hamartoma; A disordered proliferation of mature tissues that is native to the site of origin - eg, exostoses, nevi and soft tissue hamartomas. Although most hamartomas are benign, some histologic subtypes - eg, neuromuscular hamartoma, may proliferate aggressively such as mesenchymal cystic hamartoma, Sclerosing epithelial hamartoma, Sclerosing metanephric hamartoma. (Human Phenotype Ontology, HP_0010566))
CTNS (Cystinosis)
PTEN (Glioma)
ATP1A3 (Tetraparesis; Weakness of all four limbs. (Human Phenotype Ontology, HP_0002273))

Collection: ClinVar Gene-Phenotype Associations 2025
